cardiac endothelial to mesenchymal transition
Mus musculus, Gene Ontology annotations

A transition where a cardiac endothelial cell loses apical/basolateral polarity, severs intercellular adhesive junctions, degrades basement membrane components and becomes a migratory mesenchymal cell. Endocardial cells (specialized endothelial cells that line the heart) undergo EndMT, and give rise to mesenchymal cells necessary for proper heart development. EndMT, specifically generates valve progenitor cells that give rise to the mitral and tricuspid valves. EndMT also contributes to endocardial cushion formation, as well as to generation of cardiac fibroblasts and smooth muscle cells, but not cardiac myocytes.

Identifier: GO:0140074
Synonyms: EndMT; EndoMT
Parent terms: is a mesenchymal cell differentiation
Aspect: biological process
Evidence codes: IDA direct assay

Genes annotated directly (1):
- Sema3c (sema domain, immunoglobulin domain (Ig), short basic domain, secreted, (semaphorin) 3C): involved in, IDA (part of outflow tract septum morphogenesis) PMID:26053665
